Organism: Homo sapiens
Source: Enrichr library Orphanet Augmented 2021
Set type: genes associated with a disease
Resource: http://www.orphadata.org/

Genes (101):
- FABP7 (fatty acid binding protein 7)
- TYR (tyrosinase)
- PLP1 (proteolipid protein 1)
- SPRR4 (small proline rich protein 4)
- SPRR2G (small proline rich protein 2G)
- S100B (S100 calcium binding protein B)
- SDR9C7 (short chain dehydrogenase/reductase family 9C member 7)
- TYRP1 (tyrosinase related protein 1)
- KRT25 (keratin 25)
- MLANA (melan-A)
- ZYG11AP1 (zyg-11 family member A, cell cycle regulator pseudogene 1)
- MITF (melanocyte inducing transcription factor)
- OC90 (otoconin 90)
- GPNMB (glycoprotein nmb)
- ROPN1 (rhophilin associated tail protein 1)
- NCCRP1 (NCCRP1, F-box associated domain containing)
- BPIFC (BPI fold containing family C)
- HPS4 (HPS4 biogenesis of lysosomal organelles complex 3 subunit 2)
- SPRR2B (small proline rich protein 2B)
- AADACL2 (arylacetamide deacetylase like 2)
- CBX3P7 (CBX3 pseudogene 7)
- STK32A (serine/threonine kinase 32A)
- SLC24A5 (solute carrier family 24 member 5)
- PRDM7 (PR/SET domain 7)
- DCD (dermcidin)
- DSG1 (desmoglein 1)
- SERPINB12 (serpin family B member 12)
- RLBP1 (retinaldehyde binding protein 1)
- OR7E101P (olfactory receptor family 7 subfamily E member 101 pseudogene)
- PLA2G4D (phospholipase A2 group IVD)
- DAPL1 (death associated protein like 1)
- KRTDAP (keratinocyte differentiation associated protein)
- DSTYK (dual serine/threonine and tyrosine protein kinase)
- TRPM1 (transient receptor potential cation channel subfamily M member 1)
- CASP14 (caspase 14)
- H1-9P (H1.9 linker histone, pseudogene)
- TSPAN10 (tetraspanin 10)
- RAB38 (RAB38, member RAS oncogene family)
- LIPK (lipase family member K)
- FLG2 (filaggrin 2)
- LCE1E (late cornified envelope 1E)
- LCE1D (late cornified envelope 1D)
- LCE1A (late cornified envelope 1A)
- TMPRSS11F (transmembrane serine protease 11F)
- PNLIPRP3 (pancreatic lipase related protein 3)
- KRT2 (keratin 2)
- ENTHD1 (ENTH domain containing 1)
- LCE2D (late cornified envelope 2D)
- C10orf90 (chromosome 10 open reading frame 90)
- GPR143 (G protein-coupled receptor 143)
- TRIM63 (tripartite motif containing 63)
- LCE4A (late cornified envelope 4A)
- SLC45A2 (solute carrier family 45 member 2)
- LAMB4 (laminin subunit beta 4)
- FRG2HP (FSHD region gene 2 family member H, pseudogene)
- TRIM51CP (tripartite motif-containing 51C, pseudogene)
- LCE3D (late cornified envelope 3D)
- CLEC2A (C-type lectin domain family 2 member A)
- CALML5 (calmodulin like 5)
- WFDC5 (WAP four-disulfide core domain 5)
- DCT (dopachrome tautomerase)
- LCE5A (late cornified envelope 5A)
- KPRP (keratinocyte proline rich protein)
- IL37 (interleukin 37)
- KPLCE (KPRP N-terminal and LCE C-terminal like protein)
- LORICRIN (loricrin cornified envelope precursor protein)
- PAX3 (paired box 3)
- KRT77 (keratin 77)
- PMEL (premelanosome protein)
- LCE2B (late cornified envelope 2B)
- TRIM51 (tripartite motif-containing 51)
- LCE6A (late cornified envelope 6A)
- OCA2 (OCA2 melanosomal transmembrane protein)
- SLURP1 (secreted LY6/PLAUR domain containing 1)
- SERPINA12 (serpin family A member 12)
- SOX10 (SRY-box transcription factor 10)
- BIRC7 (baculoviral IAP repeat containing 7)
- SPRR2E (small proline rich protein 2E)
- LCE1C (late cornified envelope 1C)
- LCE1B (late cornified envelope 1B)
- MUC7 (mucin 7, secreted)
- LCE2A (late cornified envelope 2A)
- DIPK1C (divergent protein kinase domain 1C)
- PLA2G4E (phospholipase A2 group IVE)
- MYADML (myeloid associated differentiation marker like (pseudogene))
- LGI3 (leucine rich repeat LGI family member 3)
- GSDMA (gasdermin A)
- ABCB5 (ATP binding cassette subfamily B member 5)
- CARD18 (caspase recruitment domain family member 18)
- MIA (MIA SH3 domain containing)
- NEU2 (neuraminidase 2)
- FRG2DP (FSHD region gene 2 family member D, pseudogene)
- LCE2C (late cornified envelope 2C)
- LCE3E (late cornified envelope 3E)
- CDH19 (cadherin 19)
- LCE1F (late cornified envelope 1F)
- SACK1C (scaffolding CK1 anchoring protein C)
- KRT27 (keratin 27)
- SPRR2D (small proline rich protein 2D)
- ROPN1B (rhophilin associated tail protein 1B)
- SYT14P1 (synaptotagmin 14 pseudogene 1)

Set: Minimal pigment oculocutaneous albinism type 1 ORPHA:352734
